Factor: PBX1 (PBX homeobox 1) (part 2 of 3)
Species: Homo sapiens
Database: GTRD 20.06
Method: at least one ChIP-seq meta-cluster of the factor in the promoter, -1000 to +100 bp from the transcription start site

Bound genes, continued:
ENSG00000251535, ENSG00000251537, ENSG00000251675, ENSG00000252139, ENSG00000252211, ENSG00000252839, ENSG00000253120, ENSG00000253126, ENSG00000253172, ENSG00000253186, ENSG00000253261, ENSG00000253364, ENSG00000253390, ENSG00000253395, ENSG00000253546, ENSG00000253618, ENSG00000253653, ENSG00000253669, ENSG00000253695, ENSG00000253720, ENSG00000253817, ENSG00000253820, ENSG00000253852, ENSG00000253882, ENSG00000253912,
ENSG00000253924, ENSG00000253981, ENSG00000254091, ENSG00000254240, ENSG00000254275, ENSG00000254467, ENSG00000254537, ENSG00000254553, ENSG00000254554, ENSG00000254678, ENSG00000254687, ENSG00000254699, ENSG00000254732, ENSG00000254791, ENSG00000254887, ENSG00000254952, ENSG00000254979, ENSG00000255073, ENSG00000255093, ENSG00000255139, ENSG00000255254, ENSG00000255400, ENSG00000255439, ENSG00000255507, ENSG00000255517,
ENSG00000255518, ENSG00000255568, ENSG00000255760, ENSG00000255968, ENSG00000255992, ENSG00000256100, ENSG00000256155, ENSG00000256196, ENSG00000256206, ENSG00000256311, ENSG00000256377, ENSG00000256407, ENSG00000256566, ENSG00000256591, ENSG00000256594, ENSG00000256632, ENSG00000256966, ENSG00000257052, ENSG00000257135, ENSG00000257155, ENSG00000257169, ENSG00000257221, ENSG00000257275, ENSG00000257303, ENSG00000257336,
ENSG00000257343, ENSG00000257355, ENSG00000257379, ENSG00000257384, ENSG00000257433, ENSG00000257624, ENSG00000257718, ENSG00000257839, ENSG00000258082, ENSG00000258101, ENSG00000258256, ENSG00000258311, ENSG00000258325, ENSG00000258376, ENSG00000258404, ENSG00000258446, ENSG00000258476, ENSG00000258539, ENSG00000258620, ENSG00000258623, ENSG00000258633, ENSG00000258666, ENSG00000258675, ENSG00000258677, ENSG00000258982,
ENSG00000259003, ENSG00000259053, ENSG00000259080, ENSG00000259088, ENSG00000259096, ENSG00000259161, ENSG00000259242, ENSG00000259273, ENSG00000259316, ENSG00000259467, ENSG00000259521, ENSG00000259522, ENSG00000259595, ENSG00000259632, ENSG00000259641, ENSG00000259685, ENSG00000259717, ENSG00000259788, ENSG00000259826, ENSG00000259953, ENSG00000260000, ENSG00000260093, ENSG00000260103, ENSG00000260148, ENSG00000260233,
ENSG00000260338, ENSG00000260371, ENSG00000260441, ENSG00000260475, ENSG00000260479, ENSG00000260493, ENSG00000260498, ENSG00000260537, ENSG00000260565, ENSG00000260650, ENSG00000260669, ENSG00000260729, ENSG00000260828, ENSG00000260861, ENSG00000260874, ENSG00000260908, ENSG00000260927, ENSG00000261029, ENSG00000261067, ENSG00000261084, ENSG00000261202, ENSG00000261220, ENSG00000261242, ENSG00000261349, ENSG00000261423,
ENSG00000261431, ENSG00000261485, ENSG00000261487, ENSG00000261496, ENSG00000261553, ENSG00000261574, ENSG00000261595, ENSG00000261717, ENSG00000261793, ENSG00000261832, ENSG00000261864, ENSG00000261884, ENSG00000262304, ENSG00000262583, ENSG00000262703, ENSG00000262728, ENSG00000262810, ENSG00000262879, ENSG00000263020, ENSG00000263045, ENSG00000263307, ENSG00000263627, ENSG00000263709, ENSG00000263884, ENSG00000264031,
ENSG00000264070, ENSG00000264187, ENSG00000264404, ENSG00000264545, ENSG00000264772, ENSG00000264920, ENSG00000265008, ENSG00000265342, ENSG00000266101, ENSG00000266913, ENSG00000266929, ENSG00000266950, ENSG00000267001, ENSG00000267002, ENSG00000267059, ENSG00000267110, ENSG00000267121, ENSG00000267140, ENSG00000267146, ENSG00000267174, ENSG00000267179, ENSG00000267239, ENSG00000267261, ENSG00000267268, ENSG00000267278,
ENSG00000267312, ENSG00000267314, ENSG00000267322, ENSG00000267334, ENSG00000267360, ENSG00000267375, ENSG00000267383, ENSG00000267395, ENSG00000267402, ENSG00000267452, ENSG00000267487, ENSG00000267583, ENSG00000267591, ENSG00000267654, ENSG00000267717, ENSG00000267740, ENSG00000267764, ENSG00000267858, ENSG00000267905, ENSG00000268133, ENSG00000268173, ENSG00000268186, ENSG00000268230, ENSG00000268364, ENSG00000268400,
ENSG00000268744, ENSG00000268750, ENSG00000268804, ENSG00000268858, ENSG00000268870, ENSG00000268889, ENSG00000268957, ENSG00000269038, ENSG00000269054, ENSG00000269107, ENSG00000269110, ENSG00000269145, ENSG00000269181, ENSG00000269243, ENSG00000269303, ENSG00000269476, ENSG00000269514, ENSG00000269533, ENSG00000269588, ENSG00000269711, ENSG00000269755, ENSG00000269954, ENSG00000269961, ENSG00000270024, ENSG00000270299,
ENSG00000270313, ENSG00000270316, ENSG00000270332, ENSG00000270593, ENSG00000270607, ENSG00000270689, ENSG00000270748, ENSG00000270761, ENSG00000270780, ENSG00000270846, ENSG00000270872, ENSG00000270891, ENSG00000271040, ENSG00000271361, ENSG00000271418, ENSG00000271569, ENSG00000271680, ENSG00000271698, ENSG00000271888, ENSG00000271918, ENSG00000271949, ENSG00000272053, ENSG00000272086, ENSG00000272104, ENSG00000272162,
ENSG00000272172, ENSG00000272205, ENSG00000272269, ENSG00000272277, ENSG00000272476, ENSG00000272524, ENSG00000272556, ENSG00000272617, ENSG00000272639, ENSG00000272677, ENSG00000272679, ENSG00000272694, ENSG00000272721, ENSG00000272789, ENSG00000272853, ENSG00000272869, ENSG00000272888, ENSG00000272896, ENSG00000273015, ENSG00000273106, ENSG00000273155, ENSG00000273179, ENSG00000273340, ENSG00000273341, ENSG00000273345,
ENSG00000273537, ENSG00000273654, ENSG00000274322, ENSG00000274347, ENSG00000274430, ENSG00000274915, ENSG00000275294, ENSG00000275645, ENSG00000276089, ENSG00000276706, ENSG00000276784, ENSG00000276805, ENSG00000277108, ENSG00000277192, ENSG00000277444, ENSG00000277460, ENSG00000277496, ENSG00000277511, ENSG00000277602, ENSG00000277718, ENSG00000278013, ENSG00000278039, ENSG00000278041, ENSG00000278200, ENSG00000278324,
ENSG00000278863, ENSG00000279017, ENSG00000279023, ENSG00000279119, ENSG00000279128, ENSG00000279155, ENSG00000279157, ENSG00000279204, ENSG00000279281, ENSG00000279300, ENSG00000279368, ENSG00000279407, ENSG00000279412, ENSG00000279430, ENSG00000279431, ENSG00000279459, ENSG00000279491, ENSG00000279539, ENSG00000279599, ENSG00000279610, ENSG00000279611, ENSG00000279673, ENSG00000279692, ENSG00000279716, ENSG00000279748,
ENSG00000279753, ENSG00000279775, ENSG00000279799, ENSG00000279803, ENSG00000279865, ENSG00000279901, ENSG00000279907, ENSG00000279942, ENSG00000279946, ENSG00000279992, ENSG00000280014, ENSG00000280050, ENSG00000280053, ENSG00000280122, ENSG00000280129, ENSG00000280155, ENSG00000280161, ENSG00000280177, ENSG00000280194, ENSG00000280221, ENSG00000280232, ENSG00000280252, ENSG00000280277, ENSG00000280311, ENSG00000280326,
ENSG00000280332, ENSG00000280365, ENSG00000280401, ENSG00000280419, ENSG00000280426, ENSG00000280530, ENSG00000280607, ENSG00000280717, ENSG00000280893, ENSG00000281010, ENSG00000281039, ENSG00000281348, ENSG00000281760, ENSG00000281808, ENSG00000281873, ENSG00000281938, ENSG00000282358, ENSG00000282381, ENSG00000282827, ENSG00000283138, ENSG00000283201, ENSG00000283233, ENSG00000283299, ENSG00000283467, ENSG00000283528,
ENSG00000283563, ENSG00000283580, ENSG00000283635, ENTPD1-AS1, ENTPD3-AS1, ENTPD4, ENTPD7, ENY2, EOGT, EOLA2, EOLA2-DT, EP400, EP400P1, EPAS1, EPB41, EPC1, EPCIP-AS1, EPDR1, EPHA1, EPHA1-AS1, EPHA3, EPHA4, EPHA7, EPHB3, EPHX3,
EPM2AIP1, EPN2-AS1, EPS8L1, EPSTI1, ERAL1, ERAP1, ERBIN, ERC1, ERC2, ERCC1, ERCC2, ERCC5, ERG, ERI3, ERICH1, ERICH6, ERLIN1, ERLIN2, ERMARD, ERMP1, ERV3-1, ERVH48-1, ESAM-AS1, ESCO1, ESF1,
ESPL1, ESPN, ESPNL, ESR1, ESR2, ESYT1, ETFBKMT, ETFRF1, ETS1, ETS2, ETV5, ETV6, EVA1CP6, EVI2A, EVI5L, EVL, EVPLL, EXD1, EXO5, EXOC3, EXOC4, EXOC5, EXOG, EXOSC3, EXOSC4,
EXOSC6, EXTL2, EYA2, EYA4, EZH1, EZR, F11R, F13A1, F2RL3, F8, FAABTP, FAAP20, FAAP24, FADD, FADS1, FADS3, FAF1, FAHD1, FAIM, FAIM2, FALEC, FAM107B, FAM110A, FAM111A, FAM111A-DT,
FAM111B, FAM117A, FAM117B, FAM120AOS, FAM120B, FAM135B, FAM13A, FAM151B, FAM151B-DT, FAM156A, FAM161A, FAM162A, FAM170B, FAM174B, FAM174C, FAM216A, FAM219A, FAM220A, FAM222B, FAM227B, FAM228B, FAM234B, FAM3D, FAM53B, FAM76A,
FAM76B, FAM86B3P, FAM86C1P, FAM89A, FAM8A1, FAM9B, FAN1, FANCA, FANCB, FANCD2, FANCG, FAR1, FARS2-AS2, FASN, FASTK, FASTKD1, FASTKD3, FASTKD4, FAXDC2, FBF1, FBH1, FBLN7, FBRSL1, FBXL14, FBXL17,
FBXL19, FBXL20, FBXL5, FBXL6, FBXL8, FBXO15, FBXO16, FBXO24, FBXO31, FBXO34, FBXO34-AS1, FBXO36, FBXO38, FBXO4, FBXO46, FBXO7, FBXO8, FBXW11, FBXW2, FBXW7, FBXW8, FCER2, FCGR2A, FCGRT, FCHO1,
FCHSD2, FCMR, FCN1, FCRL1, FCRL4, FCRL5, FCRL6, FCRLA, FDPS, FDX1, FEM1C, FER, FERMT1, FERMT2, FERMT3, FFAR1, FGD2, FGD5-AS1, FGD6, FGF17, FGF18, FGF9, FGFBP3, FGFR1, FGGY,
FH, FHIT, FHL1, FIBCD1, FICD, FIRRE, FIRRM, FIZ1, FKBP14, FKBP1A, FKBP2, FKBP3, FKBP5, FKBP8, FLAD1, FLCN, FLI1, FLJ33534, FLJ38576, FLJ46284, FLT3, FLVCR1, FLVCR1-DT, FLYWCH1, FLYWCH2,
FMN1, FMNL1, FMNL3, FMOD, FNBP4, FNDC1, FNDC11, FNDC3A, FNDC3B, FNDC5, FNTA, FNTB, FOCAD, FOLR2, FOS, FOSB, FOSL1, FOSL2, FOXJ1, FOXK2, FOXN3, FOXO1, FOXO3, FOXP1, FOXP4-AS1,
FOXRED1, FPGS, FPR1, FPR2, FPR3, FRA10AC1, FRAS1, FRAT1, FRMD4B, FRMD5, FRS3, FRYL, FSD1L, FSD2, FSIP1, FST, FTCD, FTH1, FUNDC2, FUT4, FUT8, FUZ, FXR2, FXYD2, FXYD6-AS1,
FYB1, FYN, FZD1, FZD3, FZR1, G3BP1, G6PD, GAA, GAB1, GAB3, GABARAP, GABARAPL2, GABBR2, GABPA, GABPB2, GAD1, GADL1, GAK, GAL3ST1, GALE, GALK1, GALK2, GALM, GALNS, GALNT1,
GALNT10, GALNT14, GALNT18, GALNT2, GALNT3, GALNT6, GALNT7, GALNT7-DT, GALNT8, GAN, GANC, GARNL3, GAS7, GATAD2A, GATAD2B, GATB, GATC, GATM, GBA1, GBA1LP, GBF1, GBGT1, GBP6, GCA, GCDH,
GCHFR, GCLC, GCLM, GCSAM, GDF11, GDF15, GDI2, GEMIN4, GEMIN8, GET3, GET4, GFI1, GFI1B, GFM1, GFOD1, GFPT1, GGA1, GGA2, GGCT, GGPS1, GHITM, GHRHR, GHRL, GID4, GID8,
GIGYF1, GIGYF2, GIHCG, GIMAP1, GIMAP1-GIMAP5, GINS3, GIPC1, GIPR, GIT1, GIT2, GJA3, GJC1, GKAP1, GLB1L, GLCCI1, GLCE, GLDC, GLI1, GLIPR1L2, GLIPR2, GLMN, GLP2R, GLRA3, GLRX5, GLS,
GLS2, GLT1D1, GLT8D2, GLTC1, GLUL, GLYATL1-AS1, GLYCTK, GM2A, GMEB1, GMFB, GMFG, GMPR, GNA11, GNA12, GNA15, GNA15-DT, GNAI2, GNAI3, GNAQ, GNAS, GNAS-AS1, GNAZ, GNB1L, GNB4, GNB5,
GNG13, GNG2, GNG5, GNGT2, GNL3, GNL3L, GNPNAT1, GNRHR2, GOLGA1, GOLGA2, GOLGA7, GOLGB1, GOLIM4, GOLM2, GOLPH3, GOLPH3L, GOLT1A, GOPC, GORASP1, GOT1, GOT1-DT, GP9, GPALPP1, GPANK1, GPATCH8,
GPBP1, GPC2, GPD2, GPER1, GPLD1, GPN1, GPN3, GPNMB, GPR108, GPR132, GPR137, GPR137C, GPR141, GPR153, GPR158, GPR160, GPR176, GPR176-DT, GPR18, GPR180, GPR199P, GPR35, GPR62, GPR68, GPR78,
GPR82, GPRC5C, GPSM1, GPSM2, GPSM3, GPT2, GPX1, GPX3, GRAMD1A, GRAMD1B, GRAMD2B, GRAMD4, GRAP2, GRB2, GREB1, GREM1, GRHL3, GRHPR, GRID2IP, GRIFIN, GRK2, GRK6, GRM7, GRPEL1, GSAP,
GSDME, GSE1, GSG1L2, GSK3A, GSK3B, GSK3B-DT, GSN, GSN-AS1, GSTA4, GSTCD, GSTM2, GSTO1, GSTO2, GSTZ1, GTF2A2, GTF2B, GTF2F2, GTF2H1, GTF2H3, GTF2IP12, GTF2IP4, GTF2IRD2P1, GTF3C1, GTPBP1, GTPBP2,
GTPBP3, GTPBP6, GTSF1, GUCD1, GUCY1B1, GUCY2D, GUK1, GVINP1, GVQW3, GYPC, GYS1, GZF1, GZMA, GZMK, H1-9P, H2AC14, H2AJ, H2AX, H2AZ2, H2AZ2-DT, H2BC4, H2BC6, H3-3B, H3P11, H4C3,
H4C4, H4C6, H6PD, HACD3, HACL1, HADH, HAGH, HAMP, HAPSTR1, HAR1B, HAUS3, HAUS7, HAVCR2, HAX1, HBEGF, HBP1, HBS1L, HCCS, HCCS-DT, HCFC1, HCFC1-AS1, HCFC2, HCG20, HCG22, HCG25,
HCG27, HCG9, HCK, HCLS1, HCRTR1, HCST, HDAC1, HDAC11, HDAC11-AS1, HDAC4, HDAC4-AS1, HDAC5, HDAC9, HDGF, HDGFL2, HDGFL3, HDHD5, HDHD5-AS1, HDIP1, HEATR1, HEBP2, HECTD1, HECTD2, HECW2, HELB,
HELZ, HELZ2, HEMK1, HERC1, HERC3, HERC4, HERPUD1, HES1, HES2, HEXA, HEXA-AS1, HEXB, HEXIM1, HEXIM2, HEY1, HEY2, HFE, HGD, HGH1, HGS, HHEX, HIBADH, HIBCH, HIF1A, HIF1A-AS3,
HIF1AN, HIGD2B, HINFP, HINT1, HINT3, HIP1, HIPK1, HIPK1-AS1, HIRA, HIVEP1, HIVEP2, HJURP, HK1, HLA-A, HLA-DMA, HLA-DMB, HLA-DPA1, HLA-F-AS1, HLCS-AS1, HLTF, HLX, HLX-AS1, HMBS, HMCES, HMG20A,
HMG20B, HMGA1, HMGB1, HMGB3P27, HMGCL, HMGCR, HMGCS1, HMGN3, HMGN5, HMGXB3, HMHB1, HMOX2, HNRNPA0, HNRNPA1, HNRNPA1P49, HNRNPA2B1, HNRNPA3, HNRNPA3P16, HNRNPAB, HNRNPC, HNRNPD, HNRNPDL, HNRNPF, HNRNPH3, HNRNPK,
HNRNPL, HNRNPLL, HNRNPR, HNRNPU, HNRNPUL1, HNRNPUL2, HNRNPUL2-BSCL2, HOMER2, HOTAIR, HOXC4, HOXD3, HPN, HPS5, HR, HRAS, HRH2, HS3ST3A1, HS3ST3B1, HSBP1, HSCB, HSD11B1, HSD11B1L, HSD17B1-AS1, HSD17B11, HSD17B14,
HSD17B4, HSD17B7, HSD17B7P2, HSF2, HSH2D, HSP90AA1, HSP90AB1, HSP90AB3P, HSPA13, HSPA14, HSPA1B, HSPA2, HSPA2-AS1, HSPA5, HSPA5-DT, HSPA8, HSPB6, HSPBP1, HTD2, HTR3A, HTT, HTT-AS, HYCC1, HYI, HYKK,
HYPK, IARS1, IBA57-DT, IBTK, ICAM1, ICAM2, ICAM3, ICAM4, ICE1, ICE2, ID1, ID2, ID2-AS1, IDH1, IDH3A, IER3, IER5, IER5L, IFFO1, IFI16, IFI6, IFIH1, IFIT1, IFIT2, IFIT3,
IFITM1, IFITM10, IFNA2, IFNAR1, IFRD1, IFRD2, IFT122, IFT140, IFT22, IFT27, IFT38, IFT52, IFT57, IFT74, IFT81, IGBP1, IGF2BP3, IGFBP7, IGFLR1, IGHM, IGHV1-2, IGHV2-70, IGHV2-70D, IGHV3-23, IGHV3-57,
IGHV3-63, IGHV3-65, IGHV3-66, IGHV3-7, IGHV4-28, IGHV4-59, IGHV6-1, IGHV7-27, IGHV7-81, IGHVII-43-1, IGHVII-44-2, IGHVII-51-2, IGHVII-60-1, IGKC, IGKV1-8, IGKV1D-8, IGKV2-10, IGKV2-24, IGKV2-28, IGKV2-30, IGKV2-4, IGKV2D-30, IGKV2D-40, IGKV3-11, IGKV3-20,
IGLC1, IGLJ5, IGLL1, IGLL5, IGLV1-40, IGLV1-51, IGLV11-55, IGLV2-28, IGLV3-10, IGLV3-16, IGLV3-22, IGLV3-25, IGLV3-27, IGLV3-6, IGLV3-7, IGLV3-9, IGLV4-3, IGLV4-60, IGLV4-69, IGLV5-45, IGLV5-48, IGLV7-43, IGLV7-46, IGLVI-68, IGLVVII-41-1,
IGSF9, IGSF9B, IKBKG, IKZF4, IL10, IL10RA, IL12A, IL12RB1, IL15RA, IL16, IL17C, IL17RE, IL18RAP, IL19, IL1B, IL1R1, IL1R2, IL21R, IL4I1, IL5, IL6ST, IL6ST-DT, IL7R, IL9R, ILDR2,
ILK, IMP4, INAVA, INCENP, ING1, ING3, ING5, INIP, INKA2, INO80C, INO80E, INPP1, INPP5A, INPP5B, INPP5D, INSC, INSIG1, INSIG2, INSR, INTS1, INTS10, INTS12, INTS14, INTS3, INTS4,
INTS5, INTS6, INTS6-AS1, INTS6L, INTS6L-AS1, IP6K1, IP6K2, IPCEF1, IPO11, IPO13, IPO4, IPO9-AS1, IQCE, IQCH-AS1, IQCK-AS1, IQGAP2, IQSEC1, IQUB, IRAG1-AS1, IRAG2, IRF2, IRF2-DT, IRF2BP2, IRF2BPL, IRF4,
IRF5, IRF7, IRF8, IRF9, IRGM, IRS2, IRX1, IRX2, IRX5, ISCA1, ISCU, ISG20, ISG20L2, ISOC2, IST1, ITFG1, ITFG2, ITGA4, ITGA5, ITGA7, ITGAL, ITGAM, ITGB1BP1, ITGB2, ITGB2-AS1,
ITGB3BP, ITGB7, ITIH1, ITIH3, ITIH4, ITK, ITM2BP1, ITM2C, ITPA, ITPKA, ITPKB, ITPKB-IT1, ITPKC, ITPR3, ITPRIP, ITSN1, IVD, IWS1, JADE1, JADE2, JAG1, JAK3, JAKMIP1, JAKMIP1-DT, JAML,
JARID2, JDP2, JMJD1C, JMJD6, JMJD7, JOSD2, JPT1, JPT2, JPX, JRKL, JUNB, JUP, KANK1, KANK3, KANSL1, KANSL2, KARS1, KASH5, KAT2B, KAT5, KAT6B, KAT7, KAT8, KATNAL2, KATNIP,
KAZALD1, KAZALD1-DT, KBTBD13, KBTBD2, KBTBD3, KCNA2, KCNA5, KCNAB2, KCNG4, KCNH2, KCNH8, KCNIP1, KCNIP1-OT1, KCNJ15, KCNJ16, KCNJ2, KCNJ5-AS1, KCNK10, KCNK17, KCNK3, KCNK9, KCNMB3, KCNN3, KCNQ2, KCTD1,
KCTD14, KCTD15, KCTD2, KCTD3, KCTD5, KCTD7, KCTD9, KDELR2, KDM1A, KDM1B, KDM2A, KDM3A, KDM4A, KDM4B, KDM4C, KDM5A, KDM5B, KDM5C, KDM6A, KDSR, KHDC1, KHDC4, KHDRBS3, KHNYN, KHSRP,
KIAA0513, KIAA0586, KIAA0930, KIAA1143, KIAA1586, KIAA1614, KIAA1671, KIAA1958, KIAA2013, KIDINS220, KIF12, KIF13A, KIF14, KIF15, KIF18A, KIF18B, KIF19, KIF1A, KIF1B, KIF20B, KIF26B, KIF2C, KIF3C, KIF7, KIFBP,
KIFC1, KIN, KLC1, KLC4, KLF11, KLF13, KLF16, KLF6, KLHDC2, KLHDC3, KLHDC4, KLHDC8B, KLHL14, KLHL17, KLHL21, KLHL25, KLHL26, KLHL33, KLHL5, KLHL6, KLHL7, KLK1, KLKP1, KLLN, KLRF2,
KLRG1, KMO, KMT2A, KMT5A, KMT5B, KMT5C, KNDC1, KNTC1, KPNA1, KPNA4, KPNB1, KPNB1-DT, KRABD2, KRABD4, KRAS, KRCC1, KRI1, KRT7, KRT73, KRTAP16-1, KRTAP5-14P, KSR1, KSR2, KTI12, KU-MEL-3,
KXD1, KYAT1, KYAT3, L2HGDH, L3MBTL2, LAD1, LAIR1, LAIR2, LAMA2, LAMA3, LAMA5, LAMB3, LAMC1, LAMP1, LAMTOR3, LAMTOR4, LAMTOR5, LAMTOR5-AS1, LANCL2, LAPTM5, LARGE-AS1, LARGE1, LARGE2, LARP1, LARP1B,
LARP4B, LARS2, LAS1L, LATS2, LAX1, LBR, LCA5L, LCMT1, LCMT1-AS1, LCN15, LCN6, LCORL, LCP1, LDAF1, LDB1, LDC1P, LDHA, LDHB, LDLR, LDLRAD4, LDLRAP1, LEF1, LEF1-AS1, LEMD2, LEMD3,
LENG1, LENG9, LEPR, LEPROT, LETM1, LETM2, LETMD1, LFNG, LGALS1, LGALS12, LGALS2, LGI4, LGR4, LGR6, LHFPL2, LHPP, LIG1, LIG4, LILRA1, LILRA2, LILRA4, LILRB1, LILRB4, LIMD1, LIMD2,
LIMK1, LIMS1-AS1, LIMS2, LIN37, LIN54, LINC-PINT, LINC00163, LINC00165, LINC00327, LINC00336, LINC00339, LINC00385, LINC00426, LINC00463, LINC00471, LINC00484, LINC00528, LINC00539, LINC00589, LINC00635, LINC00642, LINC00665, LINC00685, LINC00856, LINC00861,
LINC00869, LINC00877, LINC00881, LINC00886, LINC00921, LINC00928, LINC00957, LINC00958, LINC01010, LINC01013, LINC01053, LINC01115, LINC01128, LINC01132, LINC01159, LINC01163, LINC01215, LINC01255, LINC01260, LINC01275, LINC01280, LINC01342, LINC01353, LINC01359, LINC01366,
LINC01409, LINC01426, LINC01431, LINC01447, LINC01460, LINC01480, LINC01483, LINC01485, LINC01506, LINC01535, LINC01562, LINC01569, LINC01572, LINC01585, LINC01607, LINC01619, LINC01671, LINC01679, LINC01770, LINC01775, LINC01779, LINC01800, LINC01812, LINC01827, LINC01843,
LINC01875, LINC01970, LINC01972, LINC01985, LINC02028, LINC02090, LINC02099, LINC02112, LINC02139, LINC02140, LINC02202, LINC02210, LINC02210-CRHR1, LINC02226, LINC02280, LINC02288, LINC02292, LINC02303, LINC02352, LINC02356, LINC02363, LINC02391, LINC02392, LINC02404, LINC02418,
LINC02453, LINC02470, LINC02540, LINC02569, LINC02583, LINC02593, LINC02615, LINC02622, LINC02642, LINC02643, LINC02709, LINC02723, LINC02724, LINC02728, LINC02739, LINC02761, LINC02817, LINC02846, LINC02851, LINC02863, LINC02898, LINC02901, LINC02909, LINC02957, LINC02980,
LINC02985, LINC03009, LINC03016, LINC03034, LINC03040, LINC03062, LINC03100, LINC03126, LINC03146, LINC03227, LINGO4, LINS1, LIPA, LIPT1, LITAF, LIX1L, LIX1L-AS1, LLGL2, LLPH, LLPH-DT, LMAN1, LMAN2, LMBR1, LMBR1L, LMBRD2,
LMF1, LMF1-AS1, LMLN, LMNA, LMNB1, LMNB1-DT, LMO2, LMO4, LMO7, LMTK2, LMTK3, LNCATV, LNP1, LNPEP, LNX1, LNX2, LOC100128093, LOC100130357, LOC100130612, LOC100131496, LOC100288637, LOC100289230, LOC100419318, LOC100422399, LOC100506271,
LOC100507336, LOC100652758, LOC100996660, LOC101926956, LOC101927018, LOC101927572, LOC101927687, LOC101927702, LOC101928107, LOC101928295, LOC101928389, LOC101928796, LOC101928881, LOC101928937, LOC101929297, LOC101929408, LOC101929609, LOC101929698, LOC102723324, LOC102723701, LOC105274304, LOC105369728, LOC105370532, LOC105370670, LOC105370777,
LOC105370792, LOC105370921, LOC105370941, LOC105371083, LOC105371240, LOC105371734, LOC105371773, LOC105371824, LOC105371899, LOC105372165, LOC105372295, LOC105372430, LOC105373346, LOC105374971, LOC105375614, LOC105375781, LOC105375903, LOC105375924, LOC105376892, LOC105377134, LOC105378242, LOC105378333, LOC107984948, LOC107986277, LOC117779438,
LOC124900193, LOC124900270, LOC124900275, LOC124900305, LOC124900321, LOC124900406, LOC124900476, LOC124900558, LOC124900562, LOC124901122, LOC124901449, LOC124901499, LOC124902280, LOC124902453, LOC124902769, LOC124902860, LOC124902923, LOC124903372, LOC124903567, LOC124904478, LOC124904522, LOC124904613, LOC124904963, LOC124904974, LOC124905170,
LOC124905258, LOC124905349, LOC124906013, LOC124906209, LOC124906379, LOC124906712, LOC124907725, LOC124907913, LOC127814295, LOC388248, LOC389602, LOC400622, LOC400627, LOC613206, LOC644909, LOC646548, LOC730668, LOH12CR2, LONP1, LONP2, LONRF1, LONRF3, LOXHD1, LOXL1, LOXL1-AS1,
LOXL2-AS1, LPAR5, LPCAT1, LPGAT1-AS1, LPXN, LRATD1, LRCH4, LRCOL1, LRFN2, LRIF1, LRIG1, LRIG2, LRIG2-DT, LRP1, LRP10, LRP5, LRP5L, LRR1, LRRC14B, LRRC23, LRRC27, LRRC28, LRRC32, LRRC37A3, LRRC37A5P,
LRRC3B, LRRC40, LRRC41, LRRC43, LRRC47, LRRC70, LRRC74B, LRRC8A, LRRC8C, LRRC8C-DT, LRRFIP1, LRRK2, LRRN2, LRTM1, LSG1, LSM11, LSM4, LSM5, LSM7, LSM8, LSP1, LST1, LTB, LTB4R, LTBP1,
LTBP3, LTBP4, LTC4S, LTK, LTN1, LUC7L2, LUCAT1, LUZP1, LVRN, LY6G5C, LY6K, LY86, LY86-AS1, LY9, LY96, LYAR, LYG2, LYL1, LYPD3, LYPLA1, LYPLA2, LYPLAL1, LYPLAL1-DT, LYRM4, LYRM7,
LYSMD2, LYSMD3, LYSMD4, M1AP, MACC1, MACF1, MACIR, MACO1, MACROD2, MAD1L1, MAD2L1BP, MAD2L2, MAF, MAF1, MAFA, MAFK, MAG, MAGED1, MAGEH1, MAGIX, MALAT1, MALRD1-AS1, MALSU1, MALT1, MAML1,
MAML3, MAN1A1, MAN1A2, MAN1B1, MAN1B1-DT, MAN2A2, MANF, MAP1A, MAP1LC3B, MAP1LC3B2, MAP2K1, MAP2K2, MAP2K3, MAP3K10, MAP3K11, MAP3K13, MAP3K14, MAP3K21, MAP3K3, MAP3K7CL, MAP3K9, MAP3K9-DT, MAP4, MAP4K1, MAP4K2,
MAP4K4, MAP7D1, MAPK1, MAPK10, MAPK14, MAPK4, MAPK8IP3, MAPK9, MAPKAP1, MAPKAPK2, MAPKAPK3, MAPKBP1, MAPRE2, MARCHF2, MARCHF3, MARCHF6, MARCHF8, MARF1, MARS1, MAST4, MAT2A, MAT2B, MATCAP1, MATN1-AS1, MAVS,
MAX, MAZ, MB, MBD1, MBD3L1, MBD4, MBD5, MBD6, MBIP, MBLAC2, MBNL1, MBNL2, MBNL3, MBOAT2, MBOAT7, MBP, MC3R, MC4R, MCC, MCEE, MCEMP1, MCF2L, MCM10, MCM3, MCM3AP,
MCM4, MCM5, MCM7, MCM8, MCMBP, MCOLN1, MCPH1, MCPH1-DT, MCRS1, MCTP2, MCTS1, MCU, MDC1, MDGA1, MDH1, MDK, MDM4, MDN1, MDP1, MDS2, ME2, MEA1, MEAK7, MECP2, MED13,
MED15, MED18, MED19, MED20, MED21, MED23, MED25, MED26, MED29, MED30, MED7, MEF2A, MEF2C, MEF2D, MEG3, MEGF11, MEGF6, MEGF9, MEI1, MELTF, MEMO1, METAP1, METAP2, METTL1, METTL13,
METTL14-DT, METTL15, METTL16, METTL18, METTL21A, METTL25, METTL25B, METTL2B, METTL4, METTL8, METTL9, MEX3A, MEX3B, MEX3C, MFAP1, MFAP2, MFAP4, MFF, MFF-DT, MFHAS1, MFN2, MFNG, MFSD1, MFSD11, MFSD12,
MFSD6, MGAT1, MGAT2, MGAT3, MGAT4A, MGAT4B, MGAT5, MGLL, MGME1, MGP, MGRN1, MIA2, MIA2-AS1, MIA3, MIB1, MICAL1, MICAL2, MICAL3, MICALL1, MICU1, MICU2, MIDEAS, MIDN, MIEF1, MIEF2,
MIER1, MIGA2, MIIP, MILR1, MINCR, MINDY1, MINDY3, MINK1, MIR1255B1, MIR1260A, MIR1271, MIR1284, MIR130AHG, MIR138-2, MIR139, MIR140, MIR142HG, MIR150, MIR155HG, MIR17HG, MIR181A2HG, MIR182, MIR185, MIR191, MIR194-2HG,
MIR199B, MIR2114, MIR223HG, MIR2276, MIR22HG, MIR3142HG, MIR3150BHG, MIR3154, MIR3155A, MIR3160-1, MIR3178, MIR3181, MIR3190, MIR3198-1, MIR3199-2, MIR3202-2, MIR339, MIR34AHG, MIR365A, MIR3665, MIR3667HG, MIR3678, MIR3680-1, MIR378D2HG, MIR3909,
MIR3912, MIR3913-1, MIR3925, MIR3928, MIR3934, MIR3945, MIR3975, MIR425, MIR4257, MIR4268, MIR4269, MIR4277, MIR4287, MIR4422HG, MIR4425, MIR4432HG, MIR4435-2HG, MIR4437, MIR4449, MIR4458HG, MIR4462, MIR4466, MIR4470, MIR4479, MIR4482,
MIR4487, MIR4505, MIR4512, MIR4513, MIR4522, MIR4530, MIR4531, MIR4536-1, MIR4636, MIR4655, MIR4665, MIR4674, MIR4710, MIR4727, MIR4736, MIR496, MIR4999, MIR5008, MIR5087, MIR5091, MIR5093, MIR5188, MIR5191, MIR5194, MIR5195,
MIR548AU, MIR548AW, MIR5700, MIR595, MIR599, MIR6089, MIR609, MIR6127, MIR616, MIR634, MIR638, MIR6508, MIR6509, MIR6754, MIR6813, MIR6814, MIR6819, MIR6853, MIR6867, MIR6871, MIR7158, MIR7852, MIR8064, MIR875, MIR9-3HG,
MIRLET7A1, MIRLET7A1HG, MIRLET7F1, MIS12, MIS18BP1, MISO1, MITD1, MIX23, MKKS, MKLN1, MKNK1, MKRN3, MLEC, MLECP1, MLF2, MLH1, MLLT1, MLST8, MME, MMEL1, MMP11, MMP24OS, MMP25, MMP9, MMRN1,
MMS19, MMUT, MND1, MNT, MOB3A, MOGS, MOK, MON1A, MON1B, MORC3, MORN1, MORN3, MOSPD2, MOSPD3, MPG, MPHOSPH10, MPHOSPH6, MPHOSPH8, MPIG6B, MPO, MPP1, MPP2, MPP7, MPPE1, MPRIP,
MPV17, MPZ, MPZL1, MR1, MRFAP1L1, MRGPRX2, MRM1, MROCKI, MROH1, MROH8, MRPL18, MRPL2, MRPL20, MRPL20-AS1, MRPL27, MRPL28, MRPL30, MRPL34, MRPL37, MRPL38, MRPL41, MRPL42P6, MRPL44, MRPL48, MRPL52,
MRPL54, MRPL55, MRPL9, MRPS12, MRPS16, MRPS18B, MRPS23, MRPS24, MRPS27, MRPS35, MRTFA, MRTO4, MS4A1, MS4A14, MS4A4A, MS4A6A, MS4A7, MSANTD2, MSANTD2-AS1, MSANTD4, MSH2, MSH5, MSH5-SAPCD1, MSH6, MSI1,
MSI2, MSL2, MSL3, MSMO1, MSMP, MSRA, MSRB2, MSS51, MSTO1, MSX1, MT1F, MT1IP, MTA2, MTAP, MTARC2, MTCL1, MTCO2P32, MTCO3P47, MTERF2, MTFR1, MTFR1L, MTFR2, MTG2, MTHFD1, MTHFD1L,
MTHFD2, MTHFR, MTHFS, MTMR10, MTMR12, MTMR14, MTMR3, MTMR4, MTOR, MTRFR, MTRR, MTSS1, MTTP, MTUS1, MTUS2, MUC19, MUC4, MUL1, MUS81, MVB12A, MX1, MX2, MXD1, MXD3, MXD4,
MYADM, MYBBP1A, MYBPC2, MYBPH, MYCBP2, MYCBP2-AS1, MYEOV, MYH10, MYH11, MYH14, MYH9, MYH9-DT, MYL11, MYL12-AS1, MYL12A, MYL12B, MYL4, MYL5, MYL6, MYL6B, MYLIP, MYLK, MYLK3, MYMK, MYO18A,
MYO18B, MYO1A, MYO1C, MYO1G, MYO3B-AS1, MYO5B, MYO5C, MYO7B, MYOF, MYOM2, MYPOP, MYSM1, MZB1, MZF1, N4BP1, N4BP2L1, NAA15, NAA16, NAA20, NAA30, NAA35, NAA38, NAA40, NAAA, NABP2,
NACA, NADK, NADSYN1, NAE1, NAF1, NAGK, NAGLU, NAIF1, NALT1, NAMPT, NAMPT-AS1, NAP1L1, NAPA, NAPSB, NARF, NARF-AS2, NAT10, NATD1, NAV2, NAXD, NAXE, NBEAL1, NBEAL2, NBN, NBR1,
NCAPD3, NCBP2-AS1, NCBP3, NCEH1, NCF2, NCF4, NCK1, NCK1-DT, NCKAP1L, NCKAP5, NCKAP5L, NCMAP, NCOA1, NCOA2, NCOA5, NCOA7, NCOR2, NCS1, NCSTN, NDE1, NDE1P2, NDEL1, NDRG1, NDST1, NDUFA11,
NDUFA12, NDUFA5, NDUFA6, NDUFA6-DT, NDUFA9, NDUFAB1, NDUFAF1, NDUFAF3, NDUFAF4, NDUFAF5, NDUFAF8, NDUFB2, NDUFB2-AS1, NDUFB6, NDUFC1, NDUFS1, NDUFS4, NDUFS8, NDUFV1, NDUFV1-DT, NDUFV2-AS1, NEB, NECAB2, NECAB3, NECAP1,
NEDD1, NEDD4, NEDD4L, NEDD9, NEIL1, NEIL2, NEK10, NEK4, NEK6, NELFA, NEMP1, NEMP2, NEMP2-DT, NEU1, NEU3, NEU4, NEURL2, NEUROG2, NEUROG3, NF2, NFASC, NFAT5, NFATC1, NFATC2IP, NFATC3,
NFATC4, NFE2L1, NFE2L1-DT, NFE2L2, NFIA-AS1, NFKB2, NFKBIA, NFKBIB, NFKBID, NFKBIE, NFKBIL1, NFKBIZ, NFS1, NFU1, NFX1, NFYB, NFYC, NGDN, NGFR, NGLY1, NGRNP4, NHLRC2, NHLRC4, NHSL1, NIBAN3
